# Spib (Spi-B transcription factor (Spi-1/PU.1 related))

Organism: Mus musculus
Source: TransmiR v3, ChIP-seq

Level 1: binding at a predicted promoter (5):
mmu-mir-6236 mmu-mir-3971 mmu-mir-6957 mmu-mir-101c mmu-mir-706
